protein localization to phagocytic vesicle
Macaca mulatta, Gene Ontology annotations

A process in which a protein is transported to, or maintained in, a location within a phagocytic vesicle.

Identifier: GO:1905161
Synonyms: protein localisation in phagocytic vesicle; protein localisation to phagocytic vesicle; protein localisation to phagosome; protein localization in phagocytic vesicle; protein recruitment to phagosome
Parent terms: is a protein localization to organelle
Aspect: biological process
Evidence codes: IEA electronic annotation

Genes annotated directly (2):
- AP3B1 (adaptor related protein complex 3 subunit beta 1): involved in, IEA
- TAX1BP1 (Tax1 binding protein 1): involved in, IEA
